Organism: Homo sapiens
Source: Gene Ontology annotations
Aspect: biological process
Evidence codes: IBA biological aspect of ancestor; IDA direct assay; IEA electronic annotation

Genes annotated directly (5):
- MCM2 (minichromosome maintenance complex component 2): involved in, IBA
- CDT1 (chromatin licensing and DNA replication factor 1): involved in, IDA PMID:11125146
- MCM4 (minichromosome maintenance complex component 4): involved in, IBA
- MCM3 (minichromosome maintenance complex component 3): involved in, IBA
- POLA1 (DNA polymerase alpha 1, catalytic subunit): involved in, IEA

GO term: mitotic DNA replication initiation
Any DNA replication initiation involved in mitotic cell cycle DNA replication.
Identifier: GO:1902975
Synonyms: DNA replication initiation involved in mitotic cell cycle DNA replication
Parent terms: is a nuclear cell cycle DNA replication initiation; is a mitotic cell cycle process; part of mitotic DNA replication
